Organism: Homo sapiens
Source: Enrichr library Jensen DISEASES
Set type: genes associated with a disease
Resource: http://diseases.jensenlab.org/

Genes (20):
UBR1 SBDS TMPRSS15 CELA1 PNLIP GFPT1 CELA3B FAM111B CCK CELA2A SELENOI PPY GFPT2 SCT INS PPP3CA CELA3A CBLIF CFTR CELA2B

Gene set: Exocrine pancreatic insufficiency
